# adenosine nucleotides degradation

Organism: Homo sapiens
Source: Biocyc, Enrichment Map gene sets

Genes (8):
ADA NT5C1A NT5C1B NT5C2 NT5C3A NT5E PNP XDH

Identifier: SALVADEHYPOX-PWY
